MPO Gene-Phenotype Associations
Organism: Mus musculus (genes given as human orthologs)
Source: Harmonizome
observed phenotypes of transgenic mice collected from mouse phenotyping studies

MAB21L1, MAB21L2, PAX6 (absent lens vesicle; absence of the ectodermal invagination that forms opposite the optic cup in the primordium of the lens of the eye (Mammalian Phenotype Ontology, MP_0009725))
ADORA3, MB, TRPV1 (increased coronary flow rate; elevated rate of blood flow in the blood vessels supplying the heart (Mammalian Phenotype Ontology, MP_0003022))
CD19, IFNG (decreased anti-nuclear antigen antibody level; reduced level of antibodies to nuclear antigens present in the sera (Mammalian Phenotype Ontology, MP_0004795))
BSCL2, INSIG1 (abnormal white fat cell differentation; abnormal or arrest of differentiation of fat cells with light coloration and few mitochondria; these contain a scant ring of cytoplasm surrounding a single large lipid droplet or vacuole (Mammalian Phenotype Ontology, MP_0011169))
B9D1, MKS1 (decreased embryonic cilium number; reduced number of the cilia of the mouse embryo found on the cells of the embryonic node (Mammalian Phenotype Ontology, MP_0013197))
GABRB3, MYO7A, TBX10 (vestibular ganglion hypoplasia; underdevelopment or reduced size, usually due to a reduced number of cell bodies, in the group of bipolar sensory nerve cell bodies concerned with equilibration that form a swelling on the vestibular part of the eighth cranial nerve in the fundus of the internal acoustic meatus (Mammalian Phenotype Ontology, MP_0006409))
AGTR2, CDKN1A, CDKN1B, ESR1, LEP, NCOR2 (increased white fat cell number; increase in the number of fat cells with light coloration and few mitochondria (Mammalian Phenotype Ontology, MP_0009130))
EDA (abnormal sweat gland secretion; altered ability of the coiled tubular glands of the skin to produce or secrete sweat in response to appropriate stimuli (Mammalian Phenotype Ontology, MP_0013369))
NKX3-2, PAX1, TBX1 (absent vertebral body; absence of the main cylindrical portion of the vertebra ventral to the vertebral canal (Mammalian Phenotype Ontology, MP_0004668))
MCM4 (increased acute lymphoblastic leukemia incidence)
DLX5, GSC, HOXA2 (small malleus processus brevis; reduced size of the projection extending from the base of the manubrium of the malleus which contacts the upper part of the tympanic membrane (Mammalian Phenotype Ontology, MP_0008378))
DACT1, DLG1, LRP4 (ureter hypoplasia; underdevelopment or reduced size of the ureter, usually due to a reduced number of cells (Mammalian Phenotype Ontology, MP_0011298))
IL1R1 (dental pulp necrosis)
CAV1, PLVAP, RARB, CAVIN2 (abnormal pulmonary endothelial cell surface; altered morphology or area of the semipermeable membrane that encloses the cytoplasm of a pulmonary endothelial cell (Mammalian Phenotype Ontology, MP_0003180))
DAXX, DDX11, G6PD, TBX4 (increased allantois apoptosis; increase in the number of cells of the allantois undergoing programmed cell death (Mammalian Phenotype Ontology, MP_0003891))
EPHA1, HOXA13, IGF2R (dilated uterine horn; an expansion in the volume or area of either one of the pair of tubular extensions from the uterine body where the uterus and the uterine tubes meet, usually with an increase in contained fluid (Mammalian Phenotype Ontology, MP_0009087))
BICC1, FOXJ1, INVS, NOTO (abnormal embryonic cilium location or orientation; embryonic cilia are displaced from the normal position and/or do not orient in a typical pattern (Mammalian Phenotype Ontology, MP_0012027))
ACP5, CYP27B1, FGF23, SLC39A13 (thickened long bone epiphysis; wider than normal rounded end of a long bone (Mammalian Phenotype Ontology, MP_0000132))
GNRHR (decreased circulating dihydrotestosterone level; reduction in the blood concentration of a potent androgenic metabolite of testosterone (Mammalian Phenotype Ontology, MP_0003510))
TXNIP (decreased circulating antithrombin level; lower than normal levels of the family of glycoproteins which neutralize the ability of thrombin to promote blood coagulation; low levels are associated with vein thrombosis and pulmonary embolism (Mammalian Phenotype Ontology, MP_0012325))
CCR7, IGHM, NKX2-3, TNF (abnormal spleen marginal sinus morphology; any structural anomaly of the border region surrounding the spleen B cell follicles and the periarteriolar lymphoid sheath (PALS) that separates it from the marginal zone that mediates lymphocyte entry into the white pulp from the blood (Mammalian Phenotype Ontology, MP_0002363))
PDLIM7 (abnormal mitral valve anulus morphology; any structural anomaly of the fibrous ring of the mitral valve that attaches the cusps of mitral valve to the heart, and which consists of portions of the fibrous scallops of the anterior and posterior cusps (Mammalian Phenotype Ontology, MP_0010613))
NOS2, PTGS1, PTGS2 (decreased urine prostaglandin level; a reduced amount of any prostaglandin in the urine compared to the normal state (Mammalian Phenotype Ontology, MP_0011564))
DRD2, GPR39 (abnormal large intestinal transit time; increase or decrease in the time it takes for a bolus of material to pass through the large intestine (Mammalian Phenotype Ontology, MP_0006003))
FOXC1, FOXC2, GPR143, LYST (abnormal iris pigment epithelium; anomaly in the epithelial layer of the iris composed of cells containing pigment granules (Mammalian Phenotype Ontology, MP_0005199))
UNC79 (abnormal saccharin consumption; subjects demonstrate interest in ingesting saccharine (Mammalian Phenotype Ontology, MP_0002849))
PAX2, VAX1 (absent optic chiasm; absence of the flattened quadrangular body that is the point of crossing of the fibers of the optic nerves (Mammalian Phenotype Ontology, MP_0009771))
EN1, NRP2, SEMA3F (absent trochlear nerve; absence of the fourth cranial nerve, which normally carries the motor innervation of the superior oblique muscles of the eye (Mammalian Phenotype Ontology, MP_0001064))
APOE, GOLM1, NOS3, PDGFRB, PLG, TUSC2 (kidney thrombosis; formation or presence of a thrombus within the blood vessel network of the organ of secretion (Mammalian Phenotype Ontology, MP_0011507))
FOXF1, FRAS1, FREM1, ITGA8, MKS1 (fused right lung lobes; complete or partial fusion of the right lung lobes, indicative of defective lobar septation during embryonic lung development (Mammalian Phenotype Ontology, MP_0010977))
